GO term: transferase activity, transferring phosphorus-containing groups
Species: Pseudomonas aeruginosa PAO1
Database: Gene Ontology annotations
Description: Catalysis of the transfer of a phosphorus-containing group from one compound (donor) to another (acceptor).
Identifier: GO:0016772
Parent terms: is a transferase activity
Child terms with annotated genes: kinase activity (142); phosphotransferase activity, alcohol group as acceptor (121); phosphotransferase activity, carboxyl group as acceptor (6); phosphotransferase activity, nitrogenous group as acceptor (67); phosphotransferase activity, phosphate group as acceptor (21); diphosphotransferase activity (5); nucleotidyltransferase activity (78); phosphotransferase activity, for other substituted phosphate groups (17); phosphotransferase activity, paired acceptors (2)
Aspect: molecular function
Evidence codes: IEA electronic annotation

Genes annotated directly: enables, IEA (71):
amgS, aruS, bfiS, bfmS, cbrA, cdsA, chpA, copS, ercS, ercS', fleS, fruI, gacS, kdpD, ladS, mifS, mtlZ, ntrB, PA0054, PA0178, PA0600, PA0757, PA0930, PA1158, PA1243,
PA1336, PA1396, PA1438, PA1458, PA1611, PA1769, PA1972, PA2177, PA2261, PA2480, PA2524, PA2571, PA2583, PA2656, PA2824, PA2882, PA3044, PA3191, PA3206, PA3271, PA3310, PA3462, PA3760, PA4036, PA4112,
PA4380, PA4398, PA4517, PA4886, PA5165, PA5484, parS, pfeS, phoQ, phoR, pilS, pmrB, pprA, ppsA, ptsP, rbsK, retS, rfaE, rocS1, roxS, wspE

Further genes annotated to more specific terms (181):
aceK, ackA, adk, algA, algZ, aph, arcC, argB, arnC, aroK, bphP, cca, cls, cmk, coaD, coaE, cobP, cobS, creC, cysC, cysD, cysN, dgkA, dinB, dnaE,
dnaG, dnaN, dnaQ, dnaX, eraS, fgtA, fimL, fliA, folK, fruA, fruK, galU, glk, glmU, glnD, glnE, glpK, gmk, holA, holB, holC, ispD, ispE, kdsB, lpxK,
lysC, mobA, moeB, morA, mraY, mtlY, mucR, nadD, narX, ndk, PA0022, PA0033, PA0053, PA0065, PA0141, PA0169, PA0209, PA0213, PA0285, PA0290, PA0338, PA0486, PA0574, PA0575, PA0583,
PA0588, PA0597, PA0666, PA0669, PA0715, PA0847, PA0938, PA0991, PA1052, PA1090, PA1107, PA1181, PA1366, PA1406, PA1487, PA1499, PA1782, PA1851, PA1957, PA2103, PA2138, PA2155, PA2321, PA2428, PA2502,
PA2541, PA2727, PA2771, PA2870, PA2993, PA3023, PA3024, PA3078, PA3088, PA3177, PA3233, PA3343, PA3345, PA3373, PA3455, PA3579, PA3761, PA4279, PA4332, PA4339, PA4780, PA4843, PA4917, PA5007, PA5008,
PA5023, PA5310, PA5422, PA5487, pcnB, pcpS, pcs, pdxY, pgk, pgsA, plcH, pnp, polA, polB, ppk, ppkA, ppx, proB, prs, pslA, pslB, pslE, pssA, ptsN, pykA,
pykF, pyrH, relA, ribF, rmlA, rph, rpoA, rpoB, rpoC, rpoD, rpoS, rpoZ, selD, spoT, stk1, str, sucC, sucD, thiD, thiI, thiL, thrB, thrH, tmk, tpbB,
ubiB, waaP, wbpL, wbpW, wspR, wzz
